GO term: positive regulation of autophagy
Species: Gallus gallus
Database: Gene Ontology annotations
Description: Any process that activates, maintains or increases the rate of autophagy. Autophagy is the process in which cells digest parts of their own cytoplasm.
Identifier: GO:0010508
Parent terms: is a positive regulation of catabolic process; is a regulation of autophagy
Regulates: positively regulates autophagy
Child terms with annotated genes: positive regulation of macroautophagy (47); positive regulation of autophagy of mitochondrion (9); positive regulation of chaperone-mediated autophagy (1)
Aspect: biological process
Evidence codes: IBA biological aspect of ancestor; IEA electronic annotation; ISS sequence or structural similarity

Genes annotated directly (6):
- DEPDC5 (DEP domain containing 5): involved in, IBA
- RNF152 (ring finger protein 152): involved in, IEA; ISS; IBA
- UFL1 (UFM1 specific ligase 1): involved in, IEA; ISS
- INFG (interferon gamma): involved in, ISS; IEA
- NPRL3 (NPR3 like, GATOR1 complex subunit): involved in, IBA
- BECN1 (beclin 1): involved in, IEA; ISS

Genes annotated directly: involved in, IEA (31):
TRIM65, SLC35D3, PRKD1, PRKAA2, ENDOG, PLK2, RB1CC1, TRIM23, USP20, DAPK1, A0A8V0YNK0, TRIM8, MID2, DCN, DEPTOR, STK11, ATG101, RAB37, TP53INP1, SQSTM1, CATSPER4, ULK1, ZC3H12A, PIK3C2A, OPTN,
UBR4, AMBRA1, FOXO1, SETD2, NOD1, FLCN

Genes annotated directly: involved in, IBA; IEA (6):
- DHRSX (dehydrogenase/reductase X)
- LRRK2 (leucine rich repeat kinase 2)
- PLEKHF1 (pleckstrin homology and FYVE domain containing 1)
- TFEB (transcription factor EB)
- TMEM59 (transmembrane protein 59)
- TRIM32 (tripartite motif containing 32)

Further genes annotated to more specific terms (44):
A0A8V0YDX3, ATM, BAG3, C9orf72, CDK5RAP3, CERS1, CSNK2A1, DDRGK1, EIF2AK1, ELAPOR1, FBXO7, FYCO1, GNAI3, HSPB8, HTT, LARP1, LRSAM1, MUL1, PAFAH1B2, PARK2, PINK1, PIP4K2A, PIP4K2C, PLK3, RAB3GAP2,
RUFY4, SESN1, SESN2, SESN3, SESN4, SIRT1, SMCR8, SNX18, SNX4, SNX7, SUPT5H, TBK1, TMEM173, TOM1, TSC2, USP33, VPS13D, WAC, WDR24
